generalized intermediate epidermolysis bullosa simplex 1B
Rattus norvegicus, Alliance of Genome Resources disease annotations

An epidermolysis bullosa simplex that is characterized by widespread blisters that appear at birth or in early infancy and has material basis in heterozygous mutation in the KRT14 gene on chromosome 17q21.

Identifier: DOID:0080511
Synonyms: EBS1B; epidermolysis bullosa simplex generalized type; Epidermolysis Bullosa Simplex, Kobner; Epidermolysis Bullosa Simplex, Koebner Type; epidermolysis bullosa simplex Koebner type; generalized EBS
Parent terms: is a autosomal dominant disease; is a epidermolysis bullosa simplex
Evidence codes: IEA electronic annotation

Associated genes (1):
- Krt14 (keratin 14): implicated via orthology, IEA based on KRT14 (Hsa)
